androsterone dehydrogenase [NAD(P)+] activity
Xenopus tropicalis, Gene Ontology annotations

Catalysis of the reaction: NAD(P)+ + androsterone = NAD(P)H + H+ + 5-alpha-androstane-3,17-dione.

Identifier: GO:0047023
Parent terms: is a steroid dehydrogenase activity, acting on the CH-OH group of donors, NAD or NADP as acceptor
Aspect: molecular function
Evidence codes: IBA biological aspect of ancestor

Genes annotated directly (1):
- dhrs9 (dehydrogenase/reductase (SDR family) member 9): enables, IBA
